Organism: Homo sapiens
Source: Enrichr library PFOCR Pathways 2023
Set type: genes read from a pathway figure of a published paper
Resource: https://pfocr.wikipathways.org/

Genes (17):
PIAS1, STAT1, TYK2, IRF9, IFIT3, PSMB8, IFIT3B, BAX, STAT2, LSS, IFNG, JAK1, IFIT1BL1, IRF1, TAP1, IFIT1BL2, IFIT1

Gene list: PMC4760220 F7
Study: PMC4760220
